Syntrichia ruralis: curated Gene Ontology annotations
Source: UniProt-GOA
Evidence codes: ISS sequence or structural similarity

thioredoxin-dependent peroxiredoxin activity (molecular function, GO:0140824)
- P52574 (Probable 1-Cys peroxiredoxin): enables, ISS

cytoplasm (cellular component, GO:0005737)
- P52574: located in, ISS

nucleus (cellular component, GO:0005634)
- P52574: located in, ISS
